ICD10:G231
Homo sapiens, DISEASES (Jensen lab), knowledge channel; confidence from 1 to 5

Genes annotated directly (1):
- MAPT (microtubule associated protein tau): confidence 5, MedlinePlus
